microRNA set: ovarian cumulus expansion (GO:0001550)
Species: Mus musculus
Database: miEAA, GO Annotations indirect mature

microRNAs (15):
mmu-miR-1195, mmu-miR-1199-5p, mmu-miR-224-5p, mmu-miR-3065-5p, mmu-miR-3082-5p, mmu-miR-3089-5p, mmu-miR-338-5p, mmu-miR-339-5p, mmu-miR-466f-3p, mmu-miR-466l-3p, mmu-miR-467f, mmu-miR-665-3p, mmu-miR-690, mmu-miR-7b-5p, mmu-miR-804
